Organism: Homo sapiens
Source: singleCellBase
Tissue: Tibial articular cartilages

Markers, PMID 32616761 (4):
- TLR2 (toll like receptor 2)
- HLA-DQA1 (major histocompatibility complex, class II, DQ alpha 1)
- OLR1 (oxidized low density lipoprotein receptor 1)
- HLA-DQA2 (major histocompatibility complex, class II, DQ alpha 2)

Cell type: Synoviocytes, Tibial articular cartilages
Papers: Synovial cell cross-talk with cartilage plays a major role in the pathogenesis of osteoarthritis
